myeloid leukemia cell
Homo sapiens, Harmonizome dataset TISSUES Text-mining Tissue Protein Expression Evidence Scores

A malignant neoplasm of blood-forming tissues; marked by proliferation of myelocytes and their presence in the blood. (BRENDA Tissue and Enzyme Source Ontology, BTO_0001056)

Set type: tissue
Association: protein-tissue associations from automated text-mining of biomedical literature
Measurement: association by text-mining

Genes (1643):
RARA, CD34, FLT3, ABL1, CD33, EVPL, CSF2, BCR, IL3, FER, PML, ITGAM, CRKL, BCL2L1, ANXA5, CASP3, BAX, AKT1, CEBPE, CD38, TP53, HDAC9, MTOR, JUN, LYN,
CASP8, BCL2L11, XIAP, FCER2, FCER1A, ABCB1, IFNA1, PARP1, BIRC5, RARS1, TNFSF10, HOXD9, FUT4, CDKN1A, SRC, CSF1R, NPM1, JAK2, BCL2, HOXA9, TNF, STAT3, HSP90AA1, MYC, H3-7,
H3-3B, H3-3A, CD7, MEIS1, CASP9, ZBTB16, CSF3R, ASB2, HCK, ARHGEF1, DNMT1, EIF4EBP1, CD80, DIABLO, IL1B, STAT1, DNMT3B, PRAME, MDM2, ANXA8, CXCL12, PRAM1, ITGAL, CCND1, CDK2,
KDM3B, PTPA, RUNX1, IL6, RPSA, AURKB, BRD4, KITLG, BECN1, FAM53C, TTC5, CDK1, CHEK1, SLC22A1, THPO, HRAS, PRTN3, CDK4, MPO, PLSCR1, RUNX1T1, UBA7, RPS6KB1, MYB, PI4K2B,
MAPK8, TFRC, HPRT1, NRAS, ICAM1, NCOR1, VDR, KRAS, MPL, CDKN1B, ABCG2, ITGA4, FN1, HSPA4, IL4, F3, SPHK1, CD86, CCL24, NCAM1, PCYOX1L, GAB2, AXL, IRF1, CD19,
BLZF1, DOK2, FASLG, ZC3H18, STAT5A, CDKN2A, FOS, TOP1, ITGA5, AHI1, TGFB1, FES, FOLR2, CDC25B, LHFPL2, PTPN6, KSR2, SKP2, CSF3, LYZ, AIFM1, CSF2RA, CHMP5, H2AX, EGR1,
MYCT1, DAXX, ENPP5, PPP2R5C, CCN3, CD44, GATA2, CCND2, PTPN2, GRB2, HLA-A, EZH2, CDK6, CD4, FCGR1A, EP300, USP37, WT1, PTPN3, HMOX1, ABCC1, CTSG, CD58, CCND3, HBG2,
CD96, MMP9, NUP98, RCC1, CXCR4, DCK, CD40, ZHX2, SPI1, BANF1, NOMO1, THBD, MAP3K20, ULBP2, FARSB, HOXA6, SETMAR, CDA, ATG5, KLRK1, STAT5B, IL2, TERT, NUDCD1, CYP26A1,
SSBP2, PTPN11, KSR1, PLK1, FARS2, HDAC1, DNMT3A, GASK1B, ANXA2, ZNF277, BCORL1, CUEDC2, PIK3C3, RELA, SIGLEC14, ATM, NOTCH1, ISG20, PRKN, PIM2, CD83, SUZ12, PIK3CD, CRLF3, L3MBTL3,
LPO, CCL3, ZSWIM2, ZSCAN1, ESM1, CISH, EPX, MAP4K1, RPS6, FCER1G, SYK, EHMT2, PARP8, PTP4A3, CAT, CXCL8, SQSTM1, ABCC3, HTRA2, DNTT, PFDN2, MLKL, DECR1, ABCA3, LYL1,
ZFP91, WIPI2, DAPK2, CEACAM8, PGM3, NFIL3, PHB1, ENPP3, ROPN1, PSMD1, GAS2L1, SIGLEC6, BPIFB2, BCL2L10, EIF2AK3, CASP2, IL33R, VIM, E2F3, CILK1, PHKG1, MLLT1, ZNF382, BTK, PPP2R5A,
STAT2, MAFB, TRIB2, VEGFA, MZF1, CCNG2, MAPK9, CD276, FUCA2, KCNH2, TF, GLIPR1, CENPV, POLI, MAP2K4, CCNB1, CBL, CREB1, HDC, FANCF, ASMTL, BIRC6, BCL2L12, PXN, BAALC,
RETREG1, RHOBTB2, UCHL5, RGMA, RAPGEF1, TNFRSF10B, XPO1, CSF1, GAS6, H4C3, H4C2, H4C1, H4C6, H4C5, H4C4, H4C12, H4C11, H4C9, H4C8, H4C15, H4C14, CMA1, H4C13, VENTX, H4C16,
PSMA7, CRK, SUV39H1, FLT1, TP53I3, FARSA, HACD3, LEO1, MVP, POLDIP3, IRF9, BEX2, LLGL2, CLEC12A, MNDA, PTPRD, ASRGL1, TYMS, ATG7, BRPF1, BEX1, GADD45A, GINS2, GFI1, IER5,
ERF, VAV1, MECOM, BAK1, FADD, APAF1, LCK, ULBP1, CARD17P, WEE1, G0S2, IDH1, SH3BGRL3, FIP1L1, RAC1, PTEN, AURKA, PPP1R15A, PKMYT1, ACTB, HOXA10, SOCS3, IL1A, CEBPB, ACTG1,
DLL1, L3MBTL1, IDO1, ANP32B, CSNK1A1, HSH2D, IGHV3-30, VEGFC, TYRO3, UGCG, PRDX3, MIR146A, PBX2, PRDM16, ITGA2, SESN3, FYN, EIF4E, PI3, RPS14, PSMC2, MTDH, KDM1A, E2F7, SCARB2,
ALPG, CXCR1, ALPL, ALPP, JAG1, PTPN12, EIF3A, CCNA1, ANXA1, VCAM1, RAC3, SOCS1, PIM1, RPTOR, MXI1, MIR17, PTS, PIK3CB, PLAAT4, IL9, CIP2A, USP18, HLA-B, UQCRH, TNFAIP2,
CCL5, CD36, IL5, TOP2B, MATK, MAPK3, ABL2, IL10, GSTP1, IL2RA, TXN, ULBP3, MDM4, PPP2CA, BAD, IL11, CDK7, CASP10, ESPL1, INPP5D, MMP2, MIRLET7C, CD40LG, GABARAP, FUCA1,
MADCAM1, PPARG, PDK4, SIRT1, PTPN1, RPS6KA5, HOXB8, NFKBIA, MAP3K14, P2RX5, CD63, LEF1, ID1, TCF3, LGALS7, LTF, BACH2, CBX1, SMAD4, LIF, SEC31A, ILK, CD72, CDC25C, UBE2H,
THAP11, PRKAR2B, MAPK1, MGAT3, SCARB1, LGALS3, SEC23B, DAP, WDR11, FPR2, SET, LAIR1, CCL3L1, CD164, PRMT2, CFI, E2F4, SELL, ITGA6, NR0B2, CAMK2N2, PTPRJ, SMPD1, SETBP1, WTAP,
NUP214, LAMP1, ARL6IP5, HK3, CTNNA1, JUND, ASNS, SMAD3, FUS, NUSAP1, CYP24A1, CD69, FCGR3A, PDCD11, CD52, NME1-NME2, CUL5, GABARAPL2, PINX1, TSC2, UBE2D3, FGR, PRDX2, PHF8, OS9,
KIT, PDGFB, ETV6, RXRA, KAT5, CDK9, BAGE2, PTK2B, PIK3CA, RNF31, CDKN2B, BTAF1, ING1, RNASEL, ISG15, JAK1, GSTA3, TOP3A, CYBA, GSTA4, HOXB4, GSTA2, THEMIS2, CPEB4, HDAC6,
NFE2L2, RPS24, SOCS2, PROM1, MICA, GSTA1, YY1, HOXA4, MIR145, AHCY, RIGI, MX2, ITGA2B, NFE2, EPOR, ITGB3, SPN, CD59, SELPLG, EPO, TESC, SOD2, CDC25A, PRKDC, KLF1,
KLF3, FTL, PCLAF, RAC2, SELP, FGFR1OP2, ALB, FTH1, GATA1, MAPK14, HEMGN, NUCLEOLIN, ODC1, HBE1, RAP1A, SELE, PF4, FCGR2A, HBZ, XAB2, FPR1, IFNG, DHFR, C19orf48P, P2RY2,
STN1, PDCD5, CD177, B3GAT1, GYPE, GFI1B, TENT4A, IMPDH1, NPRL3, BIRC3, SPTB, F2R, TRIM24, INS, TNFRSF1A, SP1, MCOLN1, ELANE, GZMB, GP1BA, SLC29A1, HOXB6, PRF1, HBB, F2,
MYBL2, OSGEP, CALR, CD14, KLRC1, FUT7, PDGFRA, ARF1, C5AR1, ANPEP, BIRC2, ZNF266, RPA2, PPP1CC, GSN, P2RY11, PPAN-P2RY11, NUP88, IFNA2, ETS1, CTSA, STMN1, TERF1, SP100, NME4,
SRGN, PCNA, RNASEH2A, RHCE, KLRD1, PLA2G1B, HLA-E, LDB3, HSF1, ITGB1, SP140, PLG, GPX1, DBNL, TOM1, ALAS2, MACROD1, CUL2, RNASE3, SATB1, IL18RAP, CD9, CASP6, WT1-AS, LTC4S,
PLD2, HMBS, TEP1, TNFSF9, RHD, IL18, KIR2DL1, CD55, REL, PLA2G4A, FECH, ALOX5, P2RY14, PITPNA, ZMYM2, XRCC6, CLCA4, LMNB1, CD53, ORAI1, RNASE2, ITGB2, CTRL, ART4, TBXAS1,
GYPA, DDIT3, CLCA2, GPLD1, HECA, RAP2B, NUDT3, TAL1, PBXIP1, RSPH6A, OGG1, PPP1CA, GET1, GPX4, MIR10A, TLK1, KLF10, CALM3, CALM2, CALM1, MBTPS1, PBK, DNAH8, NME3, IER2,
RB1, GPX5, CR1, LIG4, EDRF1, PPP2CB, CNTN5, GC, HBQ1, CD47, HSPA8, CMTM8, MALL, CSNK2A1, SRI, LTA, BST1, BRAP, STYK1, ENDOG, MARK2, IL18BP, KLRC2, CLCA1, ZFPM1,
CASP5, LMO2, PDS5B, PITPNB, SEC62, VNN2, KIR2DL2, GLB1, EIF1AD, HSF2, FAM30A, PPBP, GNA15, GNA11, PDCL2, S100A9, RPS3A, EIF2S1, MYCBP, SMPD2, FPR3, GP9, TADA3, KIR3DL1, PPP1CB,
ARF3, CCL2, MTSS1, PPP3CB, ERMAP, CCDC12, AKR1B1, RHAG, SETD2, DNA2, GALM, PPP6C, SAR1A, PADI4, ANKHD1, PPP5C, HBD, PPP3CA, PPP3CC, STIM1, DOT1L, GUSB, POU2F1, RSPH4A, CD151,
ALCAM, IMPDH2, HLA-C, P4HB, CCNT2, PPEF1, SPTA1, NSUN5P2, MYADM, ZNF257, DAPK1, IGF1, EIF2AK1, ATR, STX10, ATRAID, MNX1, NCF2, PTGS1, NCR1, RABEPK, SERPINB10, HNRNPK, POLD2, TPCN1,
ETS2, RNASE1, NQO1, LBR, PHF20L1, RAB1B, TMED5, FGFR1, CASP7, LMNB2, GMPR2, CERS1, NAT14, MICB, TIMP1, ZNF16, PLCG2, CD226, ARFIP1, TSPO, CIAPIN1, TPCN2, EMC3, SEBOX, NEU3,
NIFK, BCAM, MIR210, CASP4, SNORD84, PLCB2, CD81, LY6G6E, GZMA, LIG1, DFFB, MIR21, PPP4C, IL15, DUOX2, EGFR, DUOX1, FUT1, ZNF256, NLRP4, IER3IP1, RAP1B, FUT3, SMARCAD1, MTURN,
B2M, ITGA8, NCCRP1, LGALS1, H2BC26, H2BC18, MYEOV, H2BC9, MLF1, H2BC5, ZNF254, H2BC1, TFCP2, IL4I1, VIRMA, PCBP2, SARS1, RELB, PRDX5, ZC3H3, KLF11, NUMA1, MLH1, ATXN2L, CBFA2T3,
ATP2B4, REN, HLA-G, WIPI1, H2BC7, H2BC4, FBXO17, CCR3, ARFIP2, CSN1S1, CCNE1, HOXB7, MGAT5, NME2, ZBTB2, PARG, HRH2, TRAF3, RPS21, GAPDH, MGAM, GNLY, NLE1, NCR2, AKR1C3,
TMEM132D, CDC42, CRABP2, PTGS2, PLEKHA3, EPS8L1, CTDSPL2, EIF4EBP2, FEN1, KEL, MIR222, DAB2, LAIR2, COPS5, SREK1, HNRNPDL, CXCR2, PRM3, P2RY6, MAF, NR3C1, AK6, PDCD4, LY6G5C, CIDEA,
TNFRSF1B, CAST, ARHGAP25, SLC48A1, KRT80, ICAM3, MIRLET7D, PHF23, PIM3, ENO2, ARHGDIA, LAT2, POR, MESD, GMPR, AFF1, MLLT3, PLEK, STK4, DDX12P, HBA1, IRF2, CYP51A1, AHSP, CCNC,
OVCA2, MIR130B, C18orf54, MAML1, HBA2, B3GNT5, AUP1, CYP2B6, PTPRG, MFGE8, ADA, TAGLN2, MIR212, PMP2, CTSB, PRKD3, TRPC1, LY6G6C, IFNB1, IFNA21, CTCF, XPO6, TP53INP1, PNN, SYCN,
PCBP1, DDX54, HSPD1, ADCY2, FAM168A, SLC4A1, BCL11A, SFRP5, LTB4R, ARHGDIB, PLAT, KDM7A, IFNA17, XAF1, MKRN2, SRSF2, POLR1H, RPS25, S100A8, EBAG9, TFR2, ZNF8, MAPK4, CEACAM3, HPX,
DNM2, CEP57, FAM215A, PMAIP1, MAN2B1, AICDA, VPS13A, ACP3, GSTA5, BORA, PRIM1, MIR221, RAB27A, HAGH, JAK3, BIRC7, GTF2H3, CCR1, DNAJC2, CYBB, SECTM1, MIR19A, ZNF367, STAC, TXNIP,
PTPN9, CNR1, TGM1, LY6E, NCF1C, ITPR1, TGFA, SLC11A1, SCN4A, PLCG1, RAB1A, APEH, H1-2, P2RX1, ABCB7, TUBA1A, ST3GAL2, GYG2, HBS1L, TIMM9, GPER1, ZNF263, NUMBL, NAA11, HDAC2,
PTGDR2, TAAR8, PRKX, MAPKAPK2, IFNAR2, JAM2, LRPAP1, ABCB6, ESAM, OAT, CLC, DEK, ACE, GSS, HPGD, TK1, RFC5, NQO2, PLOD1, NAIP, MGAT4C, MAGEH1, EIF3G, GRWD1, MORC3,
LGALS4, DDX21, DGUOK, SUPT16H, TIMM10, GNAZ, HNRNPH3, LIFR, HEXD, TAL2, F9, KLF13, ACKR1, TRIM27, PIK3C2B, AZU1, SPA17, UBTF, BGLAP, LOX, THBS1, DYRK1A, GH2, TYMP, TNS1,
CPOX, ALDH8A1, GSR, ARF6, FBP1, ALAS1, ATG9B, SH3GL1, UBL7, PRMT1, B3GNT1, RPS19, CD79A, CD5, MS4A3, HBG1, NUDC, SYT14, ADORA3, TPSAB1, RBPJ, BAG1, PRKD2, SERPINB2, ORM2,
UCK2, GLIS2, ZNF77, ALDH3B2, PITPNC1, STX7, CHKA, SLC7A13, CKAP2, RPS15A, MX1, DDX18, KLF4, CCNE2, PRMT5, ENO1, FUT5, ELOB, UBASH3B, HNRNPC, SCO2, BUB1B, PDZD4, LEP, NT5E,
CYP1B1, ZC3H12D, HNRNPU, APBB1IP, CMTM5, ITGA9, MRPS7, CST9, KIF11, COL11A2P1, ILF3, RAB3B, ZNF224, PTGDS, MMUT, FERMT3, TGM2, IGKV3-20, PRP4K, MCM2, HAMP, PPIG, CSN2, PIGA, RNF26,
SNRNP200, CXCR5, GLO1, MIR223, CDC37, SPTLC1, PSIP1, MKNK2, IFI16, SERPINA4, WDR26, PRDM2, ORM1, NCF1, MRPL3, CRYGC, NT5C2, CFLAR, GSE1, ECI1, LITAF, MIR22, HOXA1, KDSR, SRRM1,
HMGB2, DGKA, PMPCA, CYB5A, RALA, GMPS, ADAM17, IMMT, SLC28A1, PTPN14, SLC2A1, TAF6, RPS13, CDK5, RAB32, PRSS3, AVEN, MAP4K5, MED26, CETP, ARHGAP9, TMX1, MSI2, SRM, CD46,
CYTH1, PLD1, TLR4, HIF1A, RPL23, SLC28A2, WARS2, TRRAP, PARP4, RB1CC1, FOXP2, UBTD2, MSN, GAS2, ADGRE2, VPS72, SYTL1, DNASE2, CPA3, POLR2F, AIRE, RAP1GAP, DNAJA1, LIG3, SORBS1,
HINFP, H2AC20, H2AC18, H2AC19, PIDD1, ZNF253, FBLL1, RAD50, MMP10, CCL13, COQ2, ARL6IP1, ACHE, DRAM1, PTAFR, SERPINE1, CELA2A, MCCC1, SLC9A1, ESR1, RUBCN, RET, ST8SIA6, EHD3, KEAP1,
MIRLET7B, DYNC1H1, CNOT2, MMD, ABTB1, KLF8, KIR2DL3, FUT8, PRDX4, HLA-F, HCG4P11, ZMAT3, CA1, H1-3, RAET1E, IL18R1, SCN2A, AQP9, SF3B1, PDE7B, PPIL2, HOXC4, AP1M2, RNF4, MAP1S,
MSH2, ATP2A3, MTMR12, MLX, ELF4, AP2M1, PPP2R5E, HOXA11, GTSE1, MED28, CCL16, DDX43, SRSF9, EPB42, TKT, F8, PSMB9, TDH, PSMB8, S100A10, UROS, ING4, RASA1, MIR107, FKBP4,
CREBBP, EIF4G2, CXXC1, AS3MT, IKZF4, DPF3, ABCB11, EBNA1BP2, HMOX2, PLK3, BRWD1, FLVCR1, VWF, INPPL1, GSTM3, DDX6, MIR15B, KDR, B3GALNT1, CALCOCO2, PSTPIP2, SEMG1, HOXD3, IRAK2, MLXIP,
PPM1E, BBOX1, TBX21, NAMPT, TUBB, ABCB8, YWHAQ, VPREB1, RPL6, SUPT6H, MADD, ABCC4, PLK4, DUSP7, WRN, CP, SIN3B, PHLDA3, ZMIZ1, IL21, IGF2BP1, BLM, FLT3LG, RUVBL1, FCF1,
MARS1, GTF2H1, TET2, CTSD, SLC19A2, DNAJC28, CCDC26, ZC3H13, HLF, LORICRIN, RPS6KA3, LEPR, LCP2, ZNF300, ABCC13, UNK, BNIP3, DDX11L8, DUSP23, LILRB2, GADD45B, UPF1, TPT1, ABCF1, HSPBP1,
MCM7, ICAM2, ZNF24, CTSW, NEK1, SARNP, SMC1A, MGAT4B, ABO, TSPAN1, BIRC8, ABCB10, P2RY10, ZNF43, CEACAM1, SALL4, WIPF1, TAT, RAB38, ITPR2, SLC16A7, HSPA9, PLAU, TNK1, IL5RA,
SETDB1, DHX32, DAZAP2, MAGED1, PAEP, GM2A, ADAM2, MTX3, ELF1, CCL15, LAMP2, ARF5, MGAT4A, BHLHE40, CTNNBIP1, PIAS2, PHACTR3, NMNAT3, NOLC1, TIMP2, PDGFA, TMSB4X, LRIG2, MGMT, LAMB2,
IGLV7-43, PRG1, DPH1, IER3, STAG2, ELOC, SIAH1, RRM2B, SEPTIN4, CDKN2D, P2RX7, ADK, USH2A, CUL4A, GYPC, CBX3, DPF1, ETV7, IL7, TNS2, SOCS6, GBX1, ITSN2, DYRK3, NUDT6,
TOP1MT, KLF12, BCCIP, HLA-DPA1, ITGA3, IGFBP7, CR2, IFIT1, MEF2D, ACVR1B, MNAT1, GADD45G, UBE2D2, MYL9, ST8SIA1, IL12RB1, KDELR1, LYAR, HERPUD1, CD8B, HNRNPL, SMAD5, PSME4, HMX2, CD2,
ACYP1, MYL11, COL14A1, IGF2, IKZF2, ST13, ERCC1, SBDS, RAB8A, TNFRSF10C, PSMA3, WNK2, TLE4, ENGASE, ROMO1, RAB21, ITLN2, MPST, UNC13D, PLAGL2, IFNA4, ACYP2, NISCH, RFX1, IL37,
EFL1, PTPRR, RIN2, HOXB2, TCN2, ACBD3, GTF2I, HDAC3, PSMA5, HLA-DMB, PSMB10, PSMC3, DCLK3, NMT2, HAX1, MAP3K4, SRSF10, MUL1, BCL2A1, RNF6, CCAR1, TM4SF1, KNL1, CA4, COX4I2,
NOX3, SCGN, YBX1, UBE2D1, CCL25, ATF2, CD300LF, CCDC6, SDC2, BLVRB, XRN2, DDX19B, CHM, LSP1, SCIN, RAPGEF4, LMAN1, APOA1, IFNGR1, SLC7A1, LTBP4, MAP4, NKRF, PDP1, CANX,
IL12B, CAMKK1, OSTM1, PLTP, PAGR1, FKBP5, APOB, PSMB6, ATF1, ZIC1, GML, ITGB7, NFKB2, FERMT2, PFKFB2, TWIST2, SMC3, NOX1, VAMP8, LIMA1, AKAP12, DLGAP5, GABPB1, IL24, HHIP,
PARP3, FLNB, NCS1, CCL4, DHRS2, GP6, IKBKB, CYP4V2, KHDRBS1, MAP2K6, SERPINF1, HLA-DRB1, F13A1, HMGA1, RNH1, TLE1, ELL, SLC49A4
